# CHCHD3 (coiled-coil-helix-coiled-coil-helix domain containing 3)

Organism: Homo sapiens
Source: ChEA3, ARCHS4 co-expression library
Content: the 300 genes whose expression follows the factor's most closely across public RNA-seq samples

Co-expressed genes (300):
RPL31, RPL41, NBEAL1, RPL9, RPL36, RPLP1, HMGN2P4, RPL7, TMEM256, RPS14, SNRPD2, COX6B1, RPS26, NDUFS5, ATP5MC2, COMMD6, TMEM258, ATP5PO, RPS27, ATP5MF, UBL5, RPL34, COXFA4, RPL30, NDUFA13,
RPLP0, ATP5ME, SEM1, SNRPC, ROMO1, SUMO2, FOXB1, MTATP8P2, RPS19, RPL15, RPL37A, CCDC167, TMSB4XP4, SNRPF, RPL6, UQCRH, COX8A, PCLAF, SSBP1, BANF1, TMSB15A, H4C3, RPL21, SMIM26, MRPS21,
RPL35A, SNRPD1, TUBA1C, POLR2I, NDUFB3, PSMA4, HES1, RPL36A, SF3B6, SARNP, NDUFA12, CKS1B, MIF, HSPE1, COX7A2, ANAPC11, PHPT1, POLR2F, ELOB, SNRPG, RPL11, TMSB15B, RPS15, FAM162A, ATP5MG,
TRMT112, TOMM6, JSRP1, MRPL33, TMA7, TATDN1, NDUFA11, RPL39, ATP5MF-PTCD1, RPS3, ANKRD36BP1, RPS5, KGD4, SNURF, PTMA, ATP5PD, NDUFA2, HIKESHI, POLR2G, MND1, RAN, RPL23A, CKS2, RPS3A, FAU,
RPS29, SOX2, NME1, COX6C, COX4I1, ZNF738, PET100, PSMB5, PFDN5, SNRPE, OSTC, NDUFB4, H2AZ1, DNAJC19, CCDC51, NDUFS4, BRK1, LSM5, NDUFA6, STOML2, GGCT, SSB, RPS25, NHP2, WDR83OS,
DYNLT2B, EXOSC8, UQCR10, TMEM14C, PSMB7, SNRPB2, SRP14, UBE2T, PAICS, LAMTOR2, RPL13A, DGUOK, COX7A2L, MAD2L1, BEX3, MRPL51, EEF1E1, RPL18A, NDUFA1, DPY30, TPRKB, RPL6P2, TCEAL9, CUTA, DPCD,
NDUFA3, PMS2P1, THYN1, RPL32, RPS23, FKBP3, CENPK, RPS10, ENY2, TIMM8B, TPI1, ATP5F1C, RPL18, DAD1, RAD51AP1, LSM3, NOP10, TMEM97, LSM2, MRPL13, NACA, LAMTOR4, GINS2, SNRPD3, DHFR,
HDDC2, RPS13, OLA1, HNRNPC, COX7C, CSRP2, ATP5MC1, CENPN, TOMM7, TBCA, NDUFC2-KCTD14, PHB1, NDUFB5, SINHCAF, POLR2L, ACP1, TCEAL8, NDUFC1, NDUFB1, WDR54, EEF1A1, BTF3, RNF181, ZWINT, GMNN,
LSM6, MTCO3P12, PFDN4, RPL23, KLF2P2, POLR2H, TMEM14B, PSMB2, CCNB1IP1, CHCHD5, DMAC1, ETFB, COX16, LDHB, CISD1, IMPDH2, ATP5PB, TOMM5, BCCIP, CYCS, PIPSL, MUSTN1, PSMA1, COX7B, HNRNPA1,
ZNG1F, COA4, ATP6V1G1, TXNDC17, SNU13, RPL5, BUD31, EIF3K, NPM1, UQCRB, COX5B, PSMC1, KNOP1, RPS24, NDUFB6, HINT1, LAMTOR5, SERF2, SDHAF3, HMGB2, CWC15, TMEM132C, PSMA2, RPL22, PSMB1,
SUB1, HMGB3, MINK1, STAT6, BOLA3, PPP1R9B, CIAO2A, MT-ATP8, RPLP2, RPL10A, FOXA2, MSX1, CCT2, PRDX6, NEDD8, TIMM17B, SRP9, PPIL1, LRP10, ILF2, OST4, RPS27L, TIMM13, OTUB1, MRPL22,
RFC4, PSMD4, SUN2, EIF3M, SOD1, MYL6B, MVP, MRPL18, MRPS9, UBE2V2, GNG5, HMGB1, APEX1, NDUFA8, GAK, EXOSC7, NDUFAB1, ATP5MK, CNIH4, UBE2L5, UQCC5, MRPL36, DPM1, RPL26L1, RNASEH2A
